Organism: Danio rerio
Source: FishEnrichr library Phenotype GeneRIF Predicted zscore
Set type: genes predicted for the term from their co-expression with genes already linked to it

Genes (63):
smad9, pou3f2b, gsdf, cfap53, kif17, bbip1, ahi1, kdm1a, ttll3, daw1, cftr, cpap, arl6, pdcd4b, get1, ift56, map9, elocb, ift38, robo1, axin2, nusap1, tcf7l2, rpl36, cdkl1,
hsp90aa1.2, piwil1, ift88, cc2d2a, mustn1a, cdkn1ca, tmem67, rnf213a, hsp70.3, oc90, pgr, nkx6-2, odad3, foxj1a, cep131, cetn4, dnaaf4, ebf3a, dmrt1, mmp9, gap43, cep72, drc4, cfap298, cyp11a1.2,
gar1, casp2, prok2, dzip1l, en1a, en2a, dbx1b, ascl1a, tmsb4x, dnaaf11, dla, slc2a10, aldh1a2

Gene set: male meiosis I
